Transcription factor: RFX5 (regulatory factor X5)
Species: Homo sapiens
Database: ChEA3 tissue library, liver
Content: genes co-expressed with the factor in samples of this tissue

Co-expressed genes (300):
WASHC5 LHX4 HNRNPU ATP6V1C1 WASHC2A DSCC1 IK PELI3 IPO9 CTD-2116N17.1 APOBEC3B ZFAT PI4KB CHTOP SGO1 ODF2 JRK KIAA1614 WHRN CEP250 ACBD6 ZSWIM9 DRGX POLA2 HAUS4
FBXO43 ZNF512 SYNM SLCO3A1 CARD14 MTX1 WASHC2C MCM2 MBOAT1 PARP1 SKOR1 RBM19 DTL EIF3H MCM5 PRC1 SRGAP2 TONSL RRM1 PSMB4 KDM4A ATAD2 MICB C14orf93 GINS4
SSRP1 DHX57 TUBA1B PRDM11 RACGAP1 STAT5A PSMD4 GLE1 CBR3 TCTN2 SUV39H1 USP49 MYO19 PLEKHA2 EXO1 IQGAP3 VSIG10 TPX2 ENSA ARIH2 TBC1D14 MCM7 STX6 UNKL PIEZO1
SMC1A UCK2 KNTC1 HNRNPUL1 CATSPERZ CASP8AP2 MCM4 MANEAL CAPRIN1 TTF2 MKRN3 DNAJB13 CEP131 VSIG8 TDRKH KIF23 CENPF ZNF687 KNOP1 SMC4 LMNB1 ACSM1 CSPG4P11 TCF19 TICRR
FHAD1 FBXL22 NCAPH DIS3L2 KCNK15 DNMT1 TRIOBP WDR76 GAPDHS ZBTB45P2 TINCR PAQR5 NUTM2D EEF2K TAF1 KCNAB2 ESCO2 CENPN E2F1 RUMY1 INCENP SLC25A1P5 HCG9P5 PA2G4 GPR158
GMPS BRI3BP NME2 MNT TOP2A CHD4 TRIP13 GBA1 KIF20A CLSPN NUB1 TIMELESS HNRNPR H2BC20P TRIM65 FHOD3 RP11-213G2.1 ZFP41 EEF1D CICP16 NCAPD2 FAM231D RP11-564D11.3 PAX9 FAM27B
HMMR GRPEL2 POLA1 RAET1L UHRF1 LRP8 CHAF1A BMS1P22 ANP32E FANCI PABPC1 VN1R5 ARHGAP11A RPTOR BEND3P1 RBM12B RPS10 GPSM2 CSPG4P10 NDC80 SLC25A24P1 RPL12 DIDO1 MCM3 CDKN2C
PRIM2 FBXW10B BMS1 PPP1R9B SPINK13 C2CD4D FEN1 NCAPD3 RCC2 TCAM1P KIF14 NOL12 RP11-55J15.2 CHEK1 AC011043.2 AC011841.1 UBR5 RPL30 KIF2C DFFBP1 VPS72 RP11-330M2.4 NCAPG2 DNAAF5 BX004987.1
TCAF2P1 HELLS PAQR4 AC007326.1 IL21R KCNJ4 PYGO2 ZBTB45 PIP5K1A CABP1 ZNF544 BUB1B OIP5 SLC16A6 COG7 UBE2Q1 RP11-145E5.5 TXLNB SMC2 RPL13AP6 NEK2 CDC45 BEND3P3 CSNK1G1 RFWD3
OR2I1 KDM4D TAP1 BCOR RP3-449O17.1 EZH2 BLM CHML CEP72 RPRD2 POGK BRCA1 PAX8 ASPM RP11-723O4.3 TGM3 RP11-402P6.9 ALG10 RAB3A ANKRD20A5P SMG1P6 EHBP1L1 FKBP4 TMEM178B CIT
FBXO41 EHMT2 DPY19L2P3 DSN1 CIP2A ARHGAP11B TRIM44 PIK3R6 ADAR KIF26A C1QTNF9B ZBTB7B CDT1 RUMY4 MICE TRMT44 DARS2 TEDC2 ZNF174 DDN DNM1P51 CRTC3 PTMA ZFP90 LINC01347
EEF1A2 RRN3P2 SPINK5 AGO2 RP11-27I1.4 POLR1HASP CSE1L SF3B4 GPR61 BCAN NPM1 VWA7 AGAP2 AC243687.1 RNF213 RAP1GAP2 WDR62 KIF4A GART KIF11 SPC24 DCST1 FAM53B CKAP5 ADCY7
